CHEMBL:CHEMBL587849
Homo sapiens, Harmonizome dataset DGIdb Drug Targets 2026

Link: https://dgidb.org/results?searchType=drug&searchTerms=CHEMBL:CHEMBL587849
Set type: drug
Association: protein-drug associations by data aggregation and curation
Measurement: association by data aggregation

Genes (10):
PAX8, NPSR1, SMAD3, ATXN2, ATAD5, IDH1, CYP2C9, CYP2C19, GMNN, CYP3A4
